Organism: Homo sapiens
Source: Human Phenotype Ontology gene annotations

Genes with this phenotype in their diseases (3):
- SIX3 (SIX homeobox 3): holoprosencephaly 2 (OMIM:157170)
- PTCH1 (patched 1): holoprosencephaly 7 (OMIM:610828, 2/4)
- TGIF1 (TGFB induced factor homeobox 1): holoprosencephaly 4 (OMIM:142946, 1/1)

Phenotype: Absent nasal septal cartilage
Lack of the cartilage of the nasal septum.
Identifier: HP:0005273
Synonyms: Absent nasal septum; Ageneis of nasal septal cartilage
Parent terms: is a Aplasia/Hypoplasia of the nasal septum; is a Abnormality nasal septum cartilage morphology
